Disease: chondroma
Species: Caenorhabditis elegans
Database: Alliance of Genome Resources disease annotations
Description: A cell type benign neoplasm that is a cartilaginous tumor encapsulated with a lobular growing pattern.
Identifier: DOID:2602
Synonyms: central chondroma; chondromas; enchondroma; enchondromas
Parent terms: is a cell type benign neoplasm; is a Connective Tissue Neoplasms
Child terms with annotated genes: Chondromatosis (4); Osteochondroma (4)
Evidence codes: IEA electronic annotation

Associated genes (1):
- ptp-2 (Tyrosine-protein phosphatase non-receptor type ptp-2): implicated via orthology, IEA based on PTPN11 (Hsa)

Further genes annotated to more specific terms (3):
pdfr-1 rib-2 rib-1
